# GCM2 (GCM transcription factor 2)

Organism: Homo sapiens
Source: ChEA3 tissue library, retina
Content: genes co-expressed with the factor in samples of this tissue

Co-expressed genes (300):
PSMA2P1, CPLANE1, STAG3L1, ATP5PDP4, RP11-475E11.2, RP11-420A21.1, RP11-447G11.1, MACF1, RP11-495P10.10, CCDC17, AC003080.4, GS1-124K5.10, SUMO2P8, EEF1B2P7, RP4-635A23.3, RP11-182I10.2, RP11-330C7.3, PHB1P19, RP11-211A18.1, AMZ1, GJA1P1, RP11-274J7.3, NDUFA3P2, HTR1DP1, MKLN1,
RPL23AP34, RPL36AP41, AC005105.2, HNRNPA1P68, RP11-731D1.1, ARF1P2, RP11-479F13.1, TTC17, ZFP69B, HSPE1P13, OFD1P17, SMG1P1, RP11-767L7.1, OR6W1P, RNF32, MRPL49P2, TATDN1P1, MYL6P4, AC104058.1, AP000769.1, ATP8A2P2, RP11-834C11.7, HMGB3P9, PDHA1P1, RP11-211A18.2,
INVS, RP11-767L7.2, KNOP1P2, NUTM2B, RNF169, CRIPTOP6, UBR4, DOCK4, RESF1, RLIMP1, DAQB-143M3.10, RP11-16E23.4, HSPE1P11, TAS2R3, RP11-201O14.2, NUTM2D, NKD2, RXFP4, GJB7, RP11-239C9.1, RP1-134O19.3, RP11-451F14.1, ADGB, RP11-124L9.1, AC124914.3,
HSPA8P15, PHB1P12, NDUFB9P1, SLFNL1, B3GALNT1P1, AC016549.1, RP11-160A9.3, SLC25A6P3, AC097721.1, PDZK1P1, TSPYL6, RPS15AP10, RP11-575G13.2, RP11-305O4.2, RP11-102M11.1, RP11-288K12.1, SHMT1P1, PHYKPL, RP11-205A8.3, MTND1P19, RP11-139K1.2, RP11-8L18.3, RP13-1056D16.2, TRRAP, AC023271.1,
PRSS48, DIO1, PKD1P5, METTL27, RPL21P32, TAS2R4, QSER1, RPL23AP50, GS1-165B14.2, NUTM2A, CTC-329H14.1, ICE1, CTD-2179L22.1, NUDT13, ZNF75BP, RP11-451H23.1, RP11-320P11.1, SETX, RP11-201O14.1, PARP8, POM121L7P, BLACE, CTD-2110K23.1, RP11-204M4.1, XBP1P1,
RP11-275F13.3, RP4-635A23.4, SNX18P4, NDUFB10P2, RP11-474D14.2, PRSS37, TRMT112P2, RP11-812I20.2, ATP6V0E1P1, SEC13P1, MICD, ZMYM1, MRPS6P2, AC092881.1, MTCO1P55, GTF2H2C, TAS2R8, MTAPP2, RP4-593M8.1, ZSCAN20, CTD-2384B9.1, RPS20P4, RP11-631M6.3, VPS26AP1, RP11-769N22.2,
TAS2R5, RP11-117N2.2, RP11-792A8.3, RP11-335E14.1, RP11-677M14.6, RP11-829H16.5, PTPRF, METTL15P1, CICP14, PPP1R8P1, FAM229A, SPDYE8, OR2A7, CCNJP2, AC022819.1, RP11-466H18.1, RP1-145M24.1, SLC35E2A, NSRP1P1, RP11-393I2.2, RP11-797J4.1, RBM17P2, KRT18P31, RP11-511I11.2, RP5-849H19.2,
RPS15AP16, SDHCP2, ILF2P1, ETF1P2, KLRB1, RPL7P7, CTD-2566J3.2, RP11-885B4.2, RP11-2J18.1, AC097523.3, RP11-1264N5.1, RP11-116O11.2, AC005488.11, TPT1P10, RP11-95J11.1, USP34, RP1-308E4.1, AC079807.3, OR7E126P, HSPE1P26, RP11-365D23.4, AIG1P1, RPS20P15, AC006461.2, RP11-1029F8.1,
RP11-161H23.10, AC069063.1, DDX10P1, HIGD1C, CD160, RP11-384L8.2, OR9A2, RP11-351O1.4, ELOBP4, GGNBP1, CTD-2568A17.1, RP11-553D4.2, AC012066.1, CTD-2313N18.8, RP11-417B4.3, RP11-332O19.2, RP11-665C16.1, ANKRD26P4, PARD3, RP11-473O4.1, NUTM2G, SUGT1P2, AC074367.1, RAB42, RP11-1029M24.4,
CTA-313A17.2, CTD-3236F5.1, ANKHD1, DFFA, RP1-209B5.2, NPM1P41, CTD-2265D6.2, RP4-728D4.3, RP3-472M2.2, CFL1P7, ZNF652P1, SPDYA, AC007000.10, ENPP7P12, SRMP2, RNF148, AQP7P1, AP004289.1, RP11-686G8.1, RP11-383B24.3, RP11-603K19.1, RP11-767N6.2, AP000925.2, AC007312.3, AC159540.14,
PM20D1, SDHAP2, RP11-346C16.1, GUSBP4, CAP2P1, AC003989.4, EIF4BP5, RP11-346C16.6, POU5F1P5, RP11-346C16.2, COX19, KCNMB3, HIGD1AP17, AC004945.1, RP11-177N22.2, SPEN, RP11-188C12.2, TAF2, RP11-15J10.9, RP5-1173P7.1, RP11-1084J3.1, DENND4C, RP11-123C21.3, SNX18P8, RP11-486G15.1,
RP11-687F6.4, AC013467.1, NUAK2, SPDYE1, EID3, DRC10, RP11-114M5.1, TRAF6, TAS2R9, COX6CP14, RP5-837I24.1, CNTNAP3P2, NFU1P2, RP11-85D18.1, NOL9, IFNK, RP4-633I8.3, YBX1P4, YRDCP1, RPL36AP33, MRPS10P2, RP11-175P13.3, AP004289.2, AIMP1P2, FGD6
